# TACC3

Organism: Homo sapiens
Source: miEAA, miRTarBase mature

microRNAs (25):
hsa-miR-1237-5p, hsa-miR-149-5p, hsa-miR-152-3p, hsa-miR-18a-3p, hsa-miR-1908-5p, hsa-miR-193b-3p, hsa-miR-24-3p, hsa-miR-3180, hsa-miR-3180-3p, hsa-miR-3196, hsa-miR-324-3p, hsa-miR-324-5p, hsa-miR-328-5p, hsa-miR-425-5p, hsa-miR-4488, hsa-miR-4697-5p, hsa-miR-4706, hsa-miR-4749-5p, hsa-miR-663a, hsa-miR-6787-5p, hsa-miR-6798-5p, hsa-miR-6816-5p, hsa-miR-6885-5p, hsa-miR-744-5p, hsa-miR-769-3p
